ML089 Analog
Homo sapiens, Probes & Drugs

Targets (4):
- TB10.70.5800: biochemical pActivity 5.64
- G6PD (glucose-6-phosphate dehydrogenase): biochemical pActivity 4.93
- PHOSPHO1 (phosphoethanolamine/phosphocholine phosphatase 1): biochemical pActivity 6.1
- MPI (mannose phosphate isomerase): biochemical pActivity 5.89
